# Amino acid and derivative metabolism

Organism: Rattus norvegicus
Source: Reactome, Enrichment Map gene sets
Note: members projected from human orthologs

Genes (230):
Bbox1 Psmd6 Carns1 Kgd4 Gnmt Fmo1 Serinc2 Dbh Psph Asmt Bckdha Hykk Tyr Psmd13 Slc5a5 Psmb6 Aldh6a1 Slc6a11 Gpt2 Slc7a5 AC132020.1 Tdo2 Sat1 Sqor Glul
Nat8l Tmlhe Agmat Gcdh Psmc5 Got2 Gls Grhpr Hoga1 Psmb2 Dao Usf1 Psmd7 Rimklb Srm Hgd Duox2 Nqo1 Th Nags Qdpr Enoph1 Psmd14 Ckm Pnmt
Aldh9a1 Serinc4 Acadsb Bcat2 Adrm1 Psmc2 Dio3 Slc45a2 Asl Got1 Mat1a Hibadh Amt Aspg Acad8 Slc6a12 Psma5 Oaz1 Slc3a2 Pcbd1 Dbt Odc1 Bhmt Amdhd1 Gldc
Slc36a4 Psma2 Aldh18a1 Gamt Echs1 Psmc4 Gstz1 Psmc6 Bckdk Crym Duox1 Phykpl Prodh1 Psmd12 Carnmt1 Prodh2 Hibch Psmb7 Dld Pah Psmd2 Scly Aanat Sardh Bhmt2
Psat1 Sephs2 Acat1 Ckb Bckdhb Asns Txnrd1 Slc25a12 Dlst Ido1 Pipox Uroc1 Psmb3 Slc44a1 Cth Slc25a2 Ppm1k Azin2 Gatm Auh Hpd Kynu Suox Aldh7a1 Psmb1
Pycr3 Kyat1 Oca2 Dmgdh Dhtkd1 Oaz3 Psmd8 Sms Amd1 Tst Tshb Srr Serinc5 Psma6 Aass Pycr1 Sds Slc25a10 Azin1 Gcsh Oaz2 Haao Otc Bcat1 Hdc
Shmt1 Rimkla Ivd Serinc1 Gadl1 Paox Il4i1 Psmc3 Ddc Psmd1 Slc25a13 Mccc1 Dct Slc25a21 Ethe1 Agxt Aspa Arg2 Psma3 Mtr Ckmt2 Ado Psmd11 Mpst Hsd17b10
Glud1 Asrgl1 Ogdh Ahcy Psma4 Mtap Psmb6l1 Pycr2 Dio2 Tyrp1 Slc6a7 Ddo Phgdh Tat Fah Slc25a15 Psmb5 Slc6a8 Iyd Gpt Cdo1 Gls2 Folh1 Txn2 Psmc1
Arg1 Smox Mccc2 Aadat Tph2 Serinc3 Aldh4a1 Oat Hao1 Mri1 Psma7 Ckmt1 Ftcd Psmb4 Kmo Chdh Tpo Cga Agxt2 Naalad2 Tph1 Hal Psmd3 Ido2 Cbs
Cps1 Adi1 Dio1 Psma1 Rida

Identifier: 10183815
